Organism: Homo sapiens
Source: miEAA, miRTarBase mature

microRNAs (70):
- hsa-miR-106a-3p
- hsa-miR-122-5p
- hsa-miR-1225-3p
- hsa-miR-1233-3p
- hsa-miR-1245a
- hsa-miR-1277-5p
- hsa-miR-1304-5p
- hsa-miR-130a-3p
- hsa-miR-130b-3p
- hsa-miR-1827
- hsa-miR-188-3p
- hsa-miR-190a-3p
- hsa-miR-223-5p
- hsa-miR-297
- hsa-miR-301a-3p
- hsa-miR-301b-3p
- hsa-miR-3135b
- hsa-miR-3176
- hsa-miR-329-3p
- hsa-miR-362-3p
- hsa-miR-3652
- hsa-miR-3666
- hsa-miR-378a-5p
- hsa-miR-3922-3p
- hsa-miR-3924
- hsa-miR-3929
- hsa-miR-3941
- hsa-miR-4295
- hsa-miR-4423-5p
- hsa-miR-4430
- hsa-miR-4454
- hsa-miR-4478
- hsa-miR-454-3p
- hsa-miR-4643
- hsa-miR-466
- hsa-miR-4695-5p
- hsa-miR-4722-5p
- hsa-miR-4733-5p
- hsa-miR-4789-3p
- hsa-miR-4789-5p
- hsa-miR-4802-5p
- hsa-miR-485-5p
- hsa-miR-5011-5p
- hsa-miR-504-3p
- hsa-miR-511-3p
- hsa-miR-5579-5p
- hsa-miR-567
- hsa-miR-574-5p
- hsa-miR-603
- hsa-miR-6501-5p
- hsa-miR-6513-3p
- hsa-miR-6514-5p
- hsa-miR-665
- hsa-miR-6765-5p
- hsa-miR-6790-3p
- hsa-miR-6807-5p
- hsa-miR-6808-5p
- hsa-miR-6821-3p
- hsa-miR-6840-3p
- hsa-miR-6867-5p
- hsa-miR-6884-5p
- hsa-miR-6893-5p
- hsa-miR-6894-5p
- hsa-miR-7151-5p
- hsa-miR-7160-5p
- hsa-miR-744-3p
- hsa-miR-8076
- hsa-miR-8079
- hsa-miR-8485
- hsa-miR-940

microRNA set: SLC35E3
